Disease: Purpura, Thrombotic Thrombocytopenic
Species: Homo sapiens
Database: DisGeNET, all sources
UMLS: C0034155
Class: Disease or Syndrome

Score 0.3 or more (4):
ADAMTS13, F3, TFPI, THBD

Score 0.1 to 0.3 (2):
- CFH (complement factor H)
- VWF (von Willebrand factor)

Score below 0.1, mostly text-mined (74):
- HLA-DRB1 (major histocompatibility complex, class II, DR beta 1)
- PLG (plasminogen)
- ABO (ABO, alpha 1-3-N-acetylgalactosaminyltransferase and alpha 1-3-galactosyltransferase)
- CASP1 (caspase 1)
- FLT4 (fms related receptor tyrosine kinase 4)
- HLA-DQB1 (major histocompatibility complex, class II, DQ beta 1)
- ZFP36 (ZFP36 zinc finger CCCH-type)
- SH3BP4 (SH3 domain binding protein 4)
- RBM45 (RNA binding motif protein 45)
- ABCA1 (ATP binding cassette subfamily A member 1)
- APOA1 (apolipoprotein A1)
- APOH (apolipoprotein H)
- C3 (complement C3)
- CACNA1S (calcium voltage-gated channel subunit alpha1 S)
- CASP3 (caspase 3)
- CASP8 (caspase 8)
- CD19 (CD19 molecule)
- MS4A1 (membrane spanning 4-domains A1)
- CD27 (CD27 molecule)
- CRP (C-reactive protein)
- CSF3 (colony stimulating factor 3)
- SLC25A10 (solute carrier family 25 member 10)
- ELAVL1 (ELAV like RNA binding protein 1)
- EPHB1 (EPH receptor B1)
- F2 (coagulation factor II, thrombin)
- GHRH (growth hormone releasing hormone)
- BRF1 (BRF1 general transcription factor IIIB subunit)
- CFHR1 (complement factor H related 1)
- HLA-DRB3 (major histocompatibility complex, class II, DR beta 3)
- HLA-DRB4 (major histocompatibility complex, class II, DR beta 4)
- HP (haptoglobin)
- IFNB1 (interferon beta 1)
- IFNG (interferon gamma)
- IL1B (interleukin 1 beta)
- JAK2 (Janus kinase 2)
- CD46 (CD46 molecule)
- MT-CO2 (mitochondrially encoded cytochrome c oxidase II)
- NRAS (NRAS proto-oncogene, GTPase)
- SERPINE1 (serpin family E member 1)
- SERPINF1 (serpin family F member 1)
- PHEX (phosphate regulating endopeptidase X-linked)
- SERPINF2 (serpin family F member 2)
- PTGS2 (prostaglandin-endoperoxide synthase 2)
- PTX3 (pentraxin 3)
- S100B (S100 calcium binding protein B)
- CCL2 (C-C motif chemokine ligand 2)
- STAT3 (signal transducer and activator of transcription 3)
- TGFB1 (transforming growth factor beta 1)
- THBS1 (thrombospondin 1)
- CRISP2 (cysteine rich secretory protein 2)
- WAS (WASP actin nucleation promoting factor)
- DGKE (diacylglycerol kinase epsilon)
- TNFSF10 (TNF superfamily member 10)
- CFLAR (CASP8 and FADD like apoptosis regulator)
- PKD2L1 (polycystin 2 like 1, transient receptor potential cation channel)
- MAPKAPK2 (MAPK activated protein kinase 2)
- CFHR3 (complement factor H related 3)
- PLA2G15 (phospholipase A2 group XV)
- PTPN22 (protein tyrosine phosphatase non-receptor type 22)
- CLEC1B (C-type lectin domain family 1 member B)
- TLR9 (toll like receptor 9)
- KRT20 (keratin 20)
- ADAMTSL4 (ADAMTS like 4)
- ACSS2 (acyl-CoA synthetase short chain family member 2)
- CD248 (CD248 molecule)
- SPZ1 (spermatogenic leucine zipper 1)
- ACCS (1-aminocyclopropane-1-carboxylate synthase homolog (inactive))
- IL33 (interleukin 33)
- TNFRSF13C (TNF receptor superfamily member 13C)
- KCNH8 (potassium voltage-gated channel subfamily H member 8)
- RMDN2 (regulator of microtubule dynamics 2)
- PRSS55 (serine protease 55)
- MIR133B (microRNA 133b)
- MTCO2P12 (MT-CO2 pseudogene 12)
